Relations of Homo sapiens SLK in MSigDB transcription factor motif sets, through Pathway Commons

SLK has its expression controlled by ATF3; PBX1; RFX1.